Organism: Macaca mulatta
Source: Gene Ontology annotations
Aspect: molecular function
Evidence codes: IEA electronic annotation

Genes annotated directly (2):
- PLTP: enables, IEA
- PLEKHA8 (pleckstrin homology domain containing A8): enables, IEA

GO term: cerebroside transfer activity
Directly binding to a cerebroside and delivering it either to an acceptor molecule or to a specific location.
Identifier: GO:0140340
Synonyms: cerebroside carrier activity
Parent terms: is a glycolipid transfer activity; is a ceramide transfer activity
